Disease: Hypersomnia
Species: Homo sapiens
Database: DisGeNET, all sources
UMLS: C0917799
Class: Disease or Syndrome

Score 0.1 to 0.3 (19):
- NKX2-5 (NK2 homeobox 5)
- FOXE1 (forkhead box E1)
- SLC26A4 (solute carrier family 26 member 4)
- PTPA (protein phosphatase 2 phosphatase activator)
- PRNP (prion protein (Kanno blood group))
- SLC5A5 (solute carrier family 5 member 5)
- TG (thyroglobulin)
- NKX2-1 (NK2 homeobox 1)
- TPO (thyroid peroxidase)
- TSHR (thyroid stimulating hormone receptor)
- PAX8 (paired box 8)
- AIP (AHR interacting HSP90 co-chaperone)
- DUOX2 (dual oxidase 2)
- TDP2 (tyrosyl-DNA phosphodiesterase 2)
- GPR101 (G protein-coupled receptor 101)
- LINC02112 (long independently transcribed non-coding RNA 2112)
- NCKAP5 (NCK associated protein 5)
- IYD (iodotyrosine deiodinase)
- DUOXA2 (dual oxidase maturation factor 2)

Score below 0.1, mostly text-mined (51):
- HCRT (hypocretin neuropeptide precursor)
- HLA-DQB1 (major histocompatibility complex, class II, DQ beta 1)
- CYP2D6 (cytochrome P450 family 2 subfamily D member 6 (gene/pseudogene))
- GNAQ (G protein subunit alpha q)
- HLA-DRB1 (major histocompatibility complex, class II, DR beta 1)
- LIFR (LIF receptor subunit alpha)
- PRL (prolactin)
- PNPLA6 (patatin like domain 6, lysophospholipase)
- REM1 (RRAD and GEM like GTPase 1)
- ADRB3 (adrenoceptor beta 3)
- BIRC3 (baculoviral IAP repeat containing 3)
- BDNF (brain derived neurotrophic factor)
- CDK9 (cyclin dependent kinase 9)
- CHKB (choline kinase beta)
- COMT (catechol-O-methyltransferase)
- CPT1B (carnitine palmitoyltransferase 1B)
- CTAA1 (cataract, anterior polar 1)
- CD55 (CD55 molecule (Cromer blood group))
- GJA1 (gap junction protein alpha 1)
- MCHR1 (melanin concentrating hormone receptor 1)
- HRAS (HRas proto-oncogene, GTPase)
- IL6 (interleukin 6)
- IL17A (interleukin 17A)
- LGALS3 (galectin 3)
- LNPEP (leucyl and cystinyl aminopeptidase)
- MTNR1A (melatonin receptor 1A)
- MTNR1B (melatonin receptor 1B)
- NPAS2 (neuronal PAS domain protein 2)
- SERPINB6 (serpin family B member 6)
- MAPK8 (mitogen-activated protein kinase 8)
- PSG5 (pregnancy specific beta-1-glycoprotein 5)
- S100A10 (S100 calcium binding protein A10)
- SCN2A (sodium voltage-gated channel alpha subunit 2)
- SHBG (sex hormone binding globulin)
- SLC1A2 (solute carrier family 1 member 2)
- STAR (steroidogenic acute regulatory protein)
- UCP1 (uncoupling protein 1)
- PER2 (period circadian regulator 2)
- HACD1 (3-hydroxyacyl-CoA dehydratase 1)
- CLOCK (clock circadian regulator)
- CAP1 (cyclase associated actin cytoskeleton regulatory protein 1)
- GNLY (granulysin)
- SORBS1 (sorbin and SH3 domain containing 1)
- HRH3 (histamine receptor H3)
- SCN11A (sodium voltage-gated channel alpha subunit 11)
- SIK3 (SIK family kinase 3)
- BRD4 (bromodomain containing 4)
- PHGDH (phosphoglycerate dehydrogenase)
- EXOSC3 (exosome component 3)
- GAL (galanin and GMAP prepropeptide)
- AMOT (angiomotin)
